Set: Familial retinal arterial macroaneurysm ORPHA:284247
Species: Homo sapiens
Database: Enrichr library Orphanet Augmented 2021
Set type: genes associated with a disease
Resource: http://www.orphadata.org/

Genes (101):
- MMP14 (matrix metallopeptidase 14)
- MYLK (myosin light chain kinase)
- RIN2 (Ras and Rab interactor 2)
- FBLN5 (fibulin 5)
- SSPN (sarcospan)
- EFEMP2 (EGF-like fibulin extracellular matrix protein 2)
- PAMR1 (peptidase domain containing associated with muscle regeneration 1)
- EMP1 (epithelial membrane protein 1)
- C1R (complement C1r)
- IGFBP7 (insulin like growth factor binding protein 7)
- MYL9 (myosin light chain 9)
- ISLR (immunoglobulin superfamily containing leucine rich repeat)
- EFEMP1 (EGF-like fibulin extracellular matrix protein 1)
- COL4A2 (collagen type IV alpha 2 chain)
- TIMP3 (TIMP metallopeptidase inhibitor 3)
- COL1A2 (collagen type I alpha 2 chain)
- FSTL1 (follistatin like 1)
- CTSB (cathepsin B)
- LUM (lumican)
- CRYAB (crystallin alpha B)
- PRRX1 (paired related homeobox 1)
- CDH13 (cadherin 13)
- CAVIN3 (caveolae associated protein 3)
- POSTN (periostin)
- ADAMTS5 (ADAM metallopeptidase with thrombospondin type 1 motif 5)
- IGFBP3 (insulin like growth factor binding protein 3)
- COPZ2 (coat protein complex I subunit zeta 2)
- CCDC80 (coiled-coil domain containing 80)
- MXRA5 (matrix remodeling associated 5)
- GSN (gelsolin)
- MEDAG (mesenteric estrogen dependent adipogenesis)
- EPAS1 (endothelial PAS domain protein 1)
- CFH (complement factor H)
- PDGFRB (platelet derived growth factor receptor beta)
- LPAR1 (lysophosphatidic acid receptor 1)
- COL4A1 (collagen type IV alpha 1 chain)
- C1QTNF5 (C1q and TNF related 5)
- FMOD (fibromodulin)
- VEGFC (vascular endothelial growth factor C)
- CDH11 (cadherin 11)
- CCN4 (cellular communication network factor 4)
- TIMP2 (TIMP metallopeptidase inhibitor 2)
- MSRB3 (methionine sulfoxide reductase B3)
- CYBRD1 (cytochrome b reductase 1)
- AXL (AXL receptor tyrosine kinase)
- AQP1 (aquaporin 1 (Colton blood group))
- ANGPTL2 (angiopoietin like 2)
- FIBIN (fin bud initiation factor homolog)
- BICC1 (BicC family RNA binding protein 1)
- NNMT (nicotinamide N-methyltransferase)
- ADGRF5 (adhesion G protein-coupled receptor F5)
- COL8A1 (collagen type VIII alpha 1 chain)
- SPARC (secreted protein acidic and cysteine rich)
- COL6A3 (collagen type VI alpha 3 chain)
- BGN (biglycan)
- TEK (TEK receptor tyrosine kinase)
- LTBP2 (latent transforming growth factor beta binding protein 2)
- CLEC14A (C-type lectin domain containing 14A)
- RHOJ (ras homolog family member J)
- HTRA3 (HtrA serine peptidase 3)
- VCAM1 (vascular cell adhesion molecule 1)
- COX7A1 (cytochrome c oxidase subunit 7A1)
- C1S (complement C1s)
- GNG11 (G protein subunit gamma 11)
- PDGFC (platelet derived growth factor C)
- SERPING1 (serpin family G member 1)
- TAGLN (transgelin)
- LHFPL6 (LHFPL tetraspan subfamily member 6)
- PXDC1 (PX domain containing 1)
- TNS1 (tensin 1)
- DAB2 (DAB adaptor protein 2)
- SRPX2 (sushi repeat containing protein X-linked 2)
- PDGFRA (platelet derived growth factor receptor alpha)
- MMP2 (matrix metallopeptidase 2)
- ENG (endoglin)
- FAP (fibroblast activation protein alpha)
- PODN (podocan)
- ADGRL4 (adhesion G protein-coupled receptor L4)
- ACVRL1 (activin A receptor like type 1)
- SYNC (syncoilin, intermediate filament protein)
- FAM114A1 (family with sequence similarity 114 member A1)
- TGFBI (transforming growth factor beta induced)
- CCL2 (C-C motif chemokine ligand 2)
- COL3A1 (collagen type III alpha 1 chain)
- TM4SF1 (transmembrane 4 L six family member 1)
- LAMA4 (laminin subunit alpha 4)
- THBS2 (thrombospondin 2)
- ACTA2 (actin alpha 2, smooth muscle)
- EHD2 (EH domain containing 2)
- DCN (decorin)
- PLSCR4 (phospholipid scramblase 4)
- SYNPO (synaptopodin)
- ME3 (malic enzyme 3)
- DKK3 (dickkopf Wnt signaling pathway inhibitor 3)
- CCN2 (cellular communication network factor 2)
- LAMA2 (laminin subunit alpha 2)
- TGFB1I1 (transforming growth factor beta 1 induced transcript 1)
- HTRA1 (HtrA serine peptidase 1)
- FBN1 (fibrillin 1)
- ROBO4 (roundabout guidance receptor 4)
- LOX (lysyl oxidase)
